Set: GOBP_MITOCHONDRIAL_TRANSPORT
Species: Homo sapiens
Database: MSigDB 2026.2.Hs, GO biological process
Description: mitochondrial transport
Exact source: GO:0006839

Members (78):
- ABCB10 (ATP binding cassette subfamily B member 10)
- AGK (acylglycerol kinase)
- AIFM1 (apoptosis inducing factor mitochondria associated 1)
- CCS (copper chaperone for superoxide dismutase)
- CHCHD4 (coiled-coil-helix-coiled-coil-helix domain containing 4)
- CPT1A (carnitine palmitoyltransferase 1A)
- CPT1B (carnitine palmitoyltransferase 1B)
- CPT2 (carnitine palmitoyltransferase 2)
- DNAJC15 (DnaJ heat shock protein family (Hsp40) member C15)
- DNAJC19 (DnaJ heat shock protein family (Hsp40) member C19)
- DNLZ (DNL-type zinc finger)
- FLVCR1 (FLVCR choline and heme transporter 1)
- GFER (growth factor, augmenter of liver regeneration)
- GRPEL1 (GrpE like 1, mitochondrial)
- GRPEL2 (GrpE like 2, mitochondrial)
- HSP90AA1 (heat shock protein 90 alpha family class A member 1)
- HSPA4 (heat shock protein family A (Hsp70) member 4)
- HSPA9 (heat shock protein family A (Hsp70) member 9)
- HSPD1 (heat shock protein family D (Hsp60) member 1)
- MPC1 (mitochondrial pyruvate carrier 1)
- MPC1L (mitochondrial pyruvate carrier 1 like)
- MPC2 (mitochondrial pyruvate carrier 2)
- MTCH1 (mitochondrial carrier 1)
- MTCH2 (mitochondrial carrier 2)
- MTX2 (metaxin 2)
- NDUFA13 (NADH:ubiquinone oxidoreductase subunit A13)
- NPTX1 (neuronal pentraxin 1)
- PAM16 (presequence translocase associated motor 16)
- PINK1 (PTEN induced kinase 1)
- PRKN (parkin RBR E3 ubiquitin protein ligase)
- ROMO1 (reactive oxygen species modulator 1)
- SAMM50 (SAMM50 sorting and assembly machinery component)
- SFXN1 (sideroflexin 1)
- SFXN2 (sideroflexin 2)
- SFXN3 (sideroflexin 3)
- SFXN4 (sideroflexin 4)
- SFXN5 (sideroflexin 5)
- SLC25A13 (solute carrier family 25 member 13)
- SLC25A15 (solute carrier family 25 member 15)
- SLC25A2 (solute carrier family 25 member 2)
- SLC25A20 (solute carrier family 25 member 20)
- SLC25A24 (solute carrier family 25 member 24)
- SLC25A29 (solute carrier family 25 member 29)
- SLC25A38 (solute carrier family 25 member 38)
- SLC25A39 (solute carrier family 25 member 39)
- SLC25A40 (solute carrier family 25 member 40)
- STARD3 (StAR related lipid transfer domain containing 3)
- THRSP (thyroid hormone responsive)
- TIMM10 (translocase of inner mitochondrial membrane 10)
- TIMM10B (translocase of inner mitochondrial membrane 10B)
- TIMM13 (translocase of inner mitochondrial membrane 13)
- TIMM17A (translocase of inner mitochondrial membrane 17A)
- TIMM17B (translocase of inner mitochondrial membrane 17B)
- TIMM21 (translocase of inner mitochondrial membrane 21)
- TIMM22 (translocase of inner mitochondrial membrane 22)
- TIMM23 (translocase of inner mitochondrial membrane 23)
- TIMM23B (translocase of inner mitochondrial membrane 23 homolog B)
- TIMM29 (translocase of inner mitochondrial membrane 29)
- TIMM44 (translocase of inner mitochondrial membrane 44)
- TIMM50 (translocase of inner mitochondrial membrane 50)
- TIMM8A (translocase of inner mitochondrial membrane 8A)
- TIMM8B (translocase of inner mitochondrial membrane 8 homolog B)
- TIMM9 (translocase of inner mitochondrial membrane 9)
- TOMM20 (translocase of outer mitochondrial membrane 20)
- TOMM20L (translocase of outer mitochondrial membrane 20 like)
- TOMM22 (translocase of outer mitochondrial membrane 22)
- TOMM34 (translocase of outer mitochondrial membrane 34)
- TOMM40 (translocase of outer mitochondrial membrane 40)
- TOMM40L (translocase of outer mitochondrial membrane 40 like)
- TOMM7 (translocase of outer mitochondrial membrane 7)
- TOMM70 (translocase of outer mitochondrial membrane 70)
- UCP1 (uncoupling protein 1)
- UCP2 (uncoupling protein 2)
- UCP3 (uncoupling protein 3)
- VDAC1 (voltage dependent anion channel 1)
- VDAC2 (voltage dependent anion channel 2)
- VDAC3 (voltage dependent anion channel 3)
- VPS35 (VPS35 retromer complex component)
